Gene list: GOBP_REGULATION_OF_LEUKOCYTE_APOPTOTIC_PROCESS
Species: Mus musculus
Database: MSigDB 2026.2.Mm, GO biological process
Description: regulation of leukocyte apoptotic process
Exact source: GO:2000106

Members (113):
Ripk3, Pnp, Ghsr, Pip, Cd74, Selenos, Bcl2a1a, Ccl21a, Mir106b, St3gal1, Slc7a11, Itpkb, Hsh2d, Rapgef2, Pten, Mir92-2, Ido1, Ccr5, Lyn, Il18, Casp8, Mir19b-1, Hcls1, Cd24a, Efna1,
Cxcl12, Il3, Mir18b, Hcar2, Gimap8, Mir92-1, Nr4a3, Kitl, Cd274, Aurkb, Bbc3, Lgals3, Trp53, Ccl21b, Mir93, Ptcra, Il10, Fcgr2b, Il7r, Zc3h8, Ada, Mertk, Bax, Nod2, Mir106a,
Ccr7, Cdkn2a, Wnt5a, Cd47, Slc39a10, Adam8, Rorc, Cd44, St6gal1, Noc2l, Sirt1, Birc7, Myc, Arg2, Foxp1, Tgfb2, Tnfrsf4, Prkcq, Pdcd7, Ccl19, Fcer1g, Cxcr2, Rag1, Tnfsf4, Gpam,
Fnip1, Serpinb9, Axl, Cd3g, Anxa1, Hif1a, Tsc22d3, Cd27, Fcmr, Pik3cb, Mir363, Bcl10, Mir20b, Adam17, Fadd, Gas6, Nfkbid, Prelid1, Ormdl3, Irs2, Stat5a, Vhl, Jak3, Siglec1, Prkd2,
Mif, Blm, Mef2c, Bmp4, Dock8, Ccl5, Sval2, Slc46a2, Pik3cd, Perp, Mir19b-2, Il2, P2rx7
